# Aryl Sulfotransferase Activity (GO:0004062)

Organism: Homo sapiens
Source: Enrichr library GO Molecular Function 2026
Set type: genes annotated to a Gene Ontology molecular function
Resource: http://www.geneontology.org/

Genes (9):
- SULT1A1 (sulfotransferase family 1A member 1)
- SULT1A2 (sulfotransferase family 1A member 2)
- SULT1A3 (sulfotransferase family 1A member 3)
- SULT1A4 (sulfotransferase family 1A member 4)
- SULT1B1 (sulfotransferase family 1B member 1)
- SULT1C2 (sulfotransferase family 1C member 2)
- SULT1C3 (sulfotransferase family 1C member 3)
- SULT1C4 (sulfotransferase family 1C member 4)
- SULT1E1 (sulfotransferase family 1E member 1)
